# Proprotein convertase, P

Organism: Homo sapiens
Source: Harmonizome dataset InterPro Predicted Protein Domain Annotations
Set type: protein domain
Association: protein-protein domain associations by sequence similarity to domain signatures
Measurement: association by computational motif search

Genes (7):
FURIN PCSK1 PCSK2 PCSK4 PCSK5 PCSK6 PCSK7

Link: https://www.ebi.ac.uk/interpro/entry/IPR002884
